Disease: Kyphosis-lateral tongue atrophy-myofibrillar myopathy syndrome
Species: Homo sapiens
Database: Orphanet rare diseases and associated genes
Description: A rare genetic skeletal muscle disease characterized by neonatal to childhood onset of slowly progressive muscle weakness and atrophy primarily affecting the lower limbs, joint contractures, kyphosis or lordosis of the spine, lateral tongue atrophy, and pes equinus. Progression to upper limb involvement, facial weakness, language impairment, intellectual disability, and behavioral abnormalities have been reported in addition. Muscle biopsy shows myopathic changes with increased fiber size variation, internalized nuclei, fiber atrophy, as well as rod structures and core targetoid defects.
Identifier: ORPHA:496686
Parent terms: is a Myofibrillar myopathy

Associated genes (1):
- KY (kyphoscoliosis peptidase): disease-causing germline mutation(s), PMID:27484770 PMID:27485408
